Butanoate metabolism
Danio rerio, FishEnrichr library KEGG 2019

Set type: genes taking part in a curated pathway

Genes (24):
aacs, abat, acads, acat1, acat2, acsm3, aldh5a1, bdh1, bdh2, echs1, ehhadh, gad1a, gad1b, gad2, gad3, hadh, hadhaa, hadhab, hmgcl, hmgcll1, hmgcs1, l2hgdh, oxct1a, oxct1b
